postsynaptic specialization, intracellular component (GO:0099091)
Mus musculus, miEAA, GO Annotations indirect mature

microRNAs (11):
- mmu-miR-124-3p
- mmu-miR-1958
- mmu-miR-3074-2-3p
- mmu-miR-324-3p
- mmu-miR-329-3p
- mmu-miR-340-5p
- mmu-miR-3470a
- mmu-miR-362-3p
- mmu-miR-466i-3p
- mmu-miR-541-5p
- mmu-miR-9-5p
